Organism: Mus musculus
Source: miEAA, GO Annotations indirect mature

microRNAs (1):
mmu-miR-297a-5p

microRNA set: D-gluconate catabolic process (GO:0046177)
